Pathway: Thioguanine Metabolism Pathway
Species: Homo sapiens
Database: PathWhiz, Enrichment Map gene sets
Identifier: PW000623

Genes (1):
HPRT1
